# mammary Paget's disease

Organism: Rattus norvegicus
Source: Alliance of Genome Resources disease annotations
Evidence codes: IEA electronic annotation

A breast adenocarcinoma that has material basis in epidermal Paget cells, which are malignant glandular epithelial cells with abundant and clear cytoplasm, usually containing mucin, and pleomorphic and hyperchromatic nucleus.

Associated genes (1):
- Erbb2 (erb-b2 receptor tyrosine kinase 2): implicated via orthology, IEA based on ERBB2 (Hsa)

Identifier: DOID:3443
Synonyms: mammary Paget disease; Paget's disease; Paget's Disease of Breast; Paget's Disease of the Breast; Paget's disease of the nipple; Paget's disease of the nipple and areola
Parent terms: is a ductal carcinoma in situ; is a breast adenocarcinoma; is a breast carcinoma in situ
